Gamma heavy chain disease
Homo sapiens, Enrichr library Rare Diseases GeneRIF ARCHS4 Predictions

Set type: genes associated with a disease
Resource: https://www.ncbi.nlm.nih.gov/gene/about-generif

Genes (200):
ABCD1, ACADVL, ACSL1, ADAM8, ADGRE5, AGPAT3, ANAPC2, ANPEP, ANXA11, ANXA6, AP5B1, APOL6, ARAP1, ARHGAP27, ARHGAP30, ARHGAP31, ARHGAP45, ARHGEF1, ARHGEF11, ARHGEF18, ARHGEF2, ARSA, BCL3, CAST, CCDC69,
CD4, CEBPB, CHMP4B, CHPF2, CSK, CTDSP1, CTSS, CTSZ, CYTH1, DLST, DNM2, DYSF, EFHD2, EHBP1L1, EHD1, ELF4, ELL, EML3, ESRRA, FAM53B, FBRS, FCGRT, FLII, FMNL1, FOSL2,
FURIN, GAK, GBP2, GMIP, GNAI2, GPSM3, GRINA, GRK2, GRN, H6PD, HCK, HCLS1, HELZ2, HLA-A, HLA-B, HLA-E, IGF2R, IL10RA, IL13RA1, IL4R, IRF1, IRF9, ISY1-RAB43, ITGAX, KCNQ1,
KDM2A, KHNYN, KLF13, LAMP1, LAPTM5, LASP1, LGALS9, LILRB2, LILRB3, LITAF, LRCH4, LRP10, LYN, MAN2B1, MAP3K11, MAP3K3, MAPKAPK2, MBD2, MEF2D, MGAT1, MGAT4B, MINK1, MKNK2, MLLT6, MOB3C,
MVP, MYH9, MYO18A, MYO9B, NADK, NBEAL2, NCF1, NCF1C, NCF2, NFKB2, NIBAN1, NLRC5, NOD2, NUCB1, OGDH, OGFR, OPTN, PACS1, PACSIN2, PARP10, PIK3R5, PILRA, PLEKHM2, PLEKHO2, PNPLA6,
PPM1M, PPP1R12C, PPP1R18, PRKACA, PRKCD, RAB35, RAPGEF1, RARA, RELB, RIN3, RNF19B, RPS6KA1, RXRA, SBNO2, SDF4, SECTM1, SEPTIN9, SH3BP1, SH3BP5L, SIPA1, SIRPA, SLC12A7, SLC15A3, SLC38A10, SMAP2,
SPI1, SQOR, STAT3, STAT6, STK40, STX11, STXBP2, SUN2, TAP1, TBC1D2B, TCIRG1, TEP1, TFE3, TFEB, TGFB1, TGFBR2, TGOLN2, THEMIS2, TICAM1, TLN1, TMBIM1, TMEM127, TMEM259, TNFAIP2, TNFRSF14,
TNFRSF1A, TNFRSF1B, TNIP1, TOM1, TPCN1, TRAPPC10, TRIM25, TYK2, TYMP, UNC93B1, UPF1, USF2, VASP, VSIR, WAS, WDR1, WDR81, WDTC1, WIPF1, ZC3H12A, ZDHHC5, ZNF710, ZNF865, ZSWIM8, ZYX
